Gene list: phosphatidylinositol 3,4,5-triphosphate
Species: Homo sapiens
Database: Harmonizome dataset CTD Gene-Chemical Interactions
Link: http://ctdbase.org/detail.go?type=chem&acc=C060974
Set type: chemical
Association: gene-chemical associations by manual literature curation
Measurement: association by literature curation

Genes (7):
- SYK (spleen associated tyrosine kinase)
- GP5 (glycoprotein V platelet)
- P2RY12 (purinergic receptor P2Y12)
- F2 (coagulation factor II, thrombin)
- GP9 (glycoprotein IX platelet)
- GP1BA (glycoprotein Ib platelet subunit alpha)
- VWF (von Willebrand factor)
